Organism: Homo sapiens
Source: miEAA, miRTarBase mature

microRNAs (123):
hsa-miR-29a-3p, hsa-miR-4649-3p, hsa-miR-4728-5p, hsa-miR-5047, hsa-miR-181b-3p, hsa-miR-3689c, hsa-miR-625-5p, hsa-miR-3198, hsa-miR-1184, hsa-miR-3929, hsa-miR-6884-5p, hsa-miR-125a-3p, hsa-miR-8082, hsa-miR-298, hsa-miR-4769-5p, hsa-miR-6511a-5p, hsa-miR-3926, hsa-miR-6780a-5p, hsa-miR-6771-3p, hsa-miR-296-3p, hsa-miR-4646-5p, hsa-miR-937-3p, hsa-miR-6892-3p, hsa-miR-423-5p, hsa-miR-6088,
hsa-miR-383-5p, hsa-miR-204-3p, hsa-miR-4653-3p, hsa-miR-1301-3p, hsa-miR-6883-5p, hsa-miR-877-3p, hsa-miR-3185, hsa-miR-6779-5p, hsa-miR-143-3p, hsa-miR-509-5p, hsa-miR-4770, hsa-miR-495-5p, hsa-miR-549a-3p, hsa-miR-877-5p, hsa-miR-4534, hsa-let-7e-5p, hsa-miR-4745-5p, hsa-miR-504-3p, hsa-miR-8085, hsa-miR-3689b-3p, hsa-let-7f-5p, hsa-miR-24-3p, hsa-miR-6799-5p, hsa-miR-4418, hsa-miR-455-3p,
hsa-miR-4420, hsa-miR-149-3p, hsa-miR-6514-5p, hsa-miR-4708-5p, hsa-miR-6780b-5p, hsa-miR-5006-3p, hsa-miR-1827, hsa-miR-30c-1-3p, hsa-miR-186-5p, hsa-miR-30c-2-3p, hsa-miR-320a-3p, hsa-miR-571, hsa-miR-6788-5p, hsa-miR-3190-5p, hsa-miR-4511, hsa-miR-4772-5p, hsa-miR-4481, hsa-miR-653-3p, hsa-miR-320b, hsa-miR-6794-5p, hsa-miR-650, hsa-miR-3689a-3p, hsa-miR-1298-3p, hsa-miR-7160-5p, hsa-miR-485-5p,
hsa-miR-4768-3p, hsa-miR-2276-5p, hsa-miR-6808-5p, hsa-miR-665, hsa-miR-4478, hsa-miR-548s, hsa-miR-196a-5p, hsa-miR-6785-5p, hsa-miR-4722-5p, hsa-miR-149-5p, hsa-miR-4683, hsa-miR-6893-5p, hsa-miR-6890-3p, hsa-let-7a-5p, hsa-miR-3612, hsa-miR-5187-5p, hsa-miR-183-5p, hsa-miR-185-5p, hsa-miR-4725-3p, hsa-miR-4314, hsa-miR-1910-3p, hsa-miR-181b-2-3p, hsa-miR-8055, hsa-miR-6728-5p, hsa-miR-122-5p,
hsa-miR-129-5p, hsa-miR-1273h-5p, hsa-miR-6731-5p, hsa-miR-6878-5p, hsa-miR-484, hsa-miR-4433a-3p, hsa-miR-744-3p, hsa-miR-4716-3p, hsa-miR-6849-3p, hsa-miR-940, hsa-miR-4654, hsa-miR-4660, hsa-miR-4309, hsa-miR-509-3-5p, hsa-miR-4271, hsa-miR-642a-5p, hsa-miR-4446-5p, hsa-miR-615-3p, hsa-miR-6516-5p, hsa-miR-3192-5p, hsa-miR-30b-3p, hsa-miR-4755-5p, hsa-miR-7106-5p

microRNA set: GLUL
